# TG(20:0/22:1(13Z)/22:2(13Z,16Z))

Organism: Homo sapiens
Source: Harmonizome dataset HMDB Metabolites of Enzymes
Set type: metabolite
Association: protein-metabolite associations by manual literature curation
Measurement: association by literature curation

Genes (34):
- PLB1 (phospholipase B1)
- PNLIPRP1 (pancreatic lipase related protein 1)
- LIPA (lipase A, lysosomal acid type)
- APOA4 (apolipoprotein A4)
- DGAT1 (diacylglycerol O-acyltransferase 1)
- DGAT2 (diacylglycerol O-acyltransferase 2)
- MOGAT2 (monoacylglycerol O-acyltransferase 2)
- LIPC (lipase C, hepatic type)
- APOB (apolipoprotein B)
- CD36 (CD36 molecule (CD36 blood group))
- CPT1A (carnitine palmitoyltransferase 1A)
- CES1 (carboxylesterase 1)
- CPT1B (carnitine palmitoyltransferase 1B)
- APOC3 (apolipoprotein C3)
- LPL (lipoprotein lipase)
- PNPLA4 (patatin like domain 4, phospholipase and triacylglycerol lipase)
- LIPF (lipase F, gastric type)
- LIPG (lipase G, endothelial type)
- MGLL (monoglyceride lipase)
- PNPLA3 (patatin like domain 3, 1-acylglycerol-3-phosphate O-acyltransferase)
- LIPE (lipase E, hormone sensitive type)
- CPT2 (carnitine palmitoyltransferase 2)
- MTTP (microsomal triglyceride transfer protein)
- MOGAT1 (monoacylglycerol O-acyltransferase 1)
- SLC27A1 (solute carrier family 27 member 1)
- APOE (apolipoprotein E)
- MOGAT3 (monoacylglycerol O-acyltransferase 3)
- APOA5 (apolipoprotein A5)
- PNLIP (pancreatic lipase)
- CEL (carboxyl ester lipase)
- APOA1 (apolipoprotein A1)
- PNLIPRP2 (pancreatic lipase related protein 2 (gene/pseudogene))
- CETP (cholesteryl ester transfer protein)
- P4HB (prolyl 4-hydroxylase subunit beta)

Link: http://www.hmdb.ca/metabolites/HMDB45831
